# Recurrent hypoglycemia

Organism: Homo sapiens
Source: DisGeNET, all sources
Class: Finding

Score 0.1 to 0.3 (13):
GCK, HMGCL, INSR, MC2R, MEN1, NAB2, NFKB2, PAK1, POLG, SLC22A5, STAT6, MRAP, PPP1R15B

UMLS: C1846288
